Organism: Caenorhabditis elegans
Source: WormEnrichr library GO Biological Process GeneRIF Predicted zscore
Set type: genes predicted for the term from their co-expression with genes already linked to it

Genes (200):
plx-2, fmil-1, Y97E10C.1, F33G12.6, tmem-184, Y43F8C.3, asd-2, ncx-3, jph-1, fkh-7, atgp-1, eps-8, egl-44, F26F12.3, gogo-1, rig-3, sek-1, T14B1.1, C24A8.6, R03H10.2, ddr-1, hlb-1, F32B5.7, madd-2, vab-3,
nlg-1, zag-1, nhr-3, ebax-1, sdn-1, ddr-2, ZC513.7, din-1, frm-3, dip-2, cpna-5, ftt-2, cfi-1, gfrl-1, ctbp-1, myrf-2, exc-7, ephx-1, camt-1, nsy-1, B0198.3, hpk-1, unc-44, ldb-1, eri-12,
alg-1, cdh-9, nrx-1, lron-11, M02E1.1, ptp-1, T28D6.4, tln-1, nhr-1, Y54G2A.26, ajm-1, set-19, hlh-30, F57A8.1, kpc-1, dyc-1, unc-9, unc-2, mig-15, rig-1, cdh-1, pitp-1, kin-20, Y39G10AR.11, zoo-1,
klc-2, miz-1, shn-1, dpy-23, fln-2, sma-9, sea-2, sup-12, gei-4, toe-4, ttx-1, gap-2, F14B8.5, unc-70, nhr-25, frm-5.1, hda-4, par-1, syg-2, C02B10.3, F54C8.6, afd-1, apl-1, scd-1, T13H5.1,
dpy-21, let-526, grk-1, bed-2, frm-7, inx-1, C05A9.2, unc-51, jac-1, zfp-1, ZK287.1, syd-2, kin-2, dsh-1, egl-30, mig-10, lrch-1, dnbp-1, daf-5, sup-26, pha-4, ceh-20, lin-59, lit-1, F11D5.1,
F46H5.4, F52G3.1, ZC190.4, vhp-1, ncam-1, sup-37, ptp-3, ttyh-1, unc-43, aex-3, egl-19, cst-2, unc-83, sem-4, ptrn-1, toca-1, dys-1, aat-3, nlr-1, gpb-1, bug-1, spv-1, tub-2, dgn-1, lin-14,
jmjd-3.1, mig-38, unc-53, dlg-1, arrd-25, pry-1, mec-8, kin-29, rgl-1, gid-2, F43B10.1, K09F5.6, K10C3.4, deb-1, pes-4, attf-4, R04E5.8, dep-1, grdn-1, hif-1, syd-1, Y75B8A.6, tpa-1, apa-2, dmd-6,
zfh-2, wdr-62, blmp-1, W03G11.4, C34F6.10, magi-1, chd-7, C17H11.6, lin-17, slo-1, bam-2, W06H8.6, tag-278, unc-73, daf-19, spc-1, Y64G10A.7, syg-1, rei-2, olrn-1, daf-3, F10G8.8, unc-103, C11E4.6, unc-10

Gene set: regulation of ovulation (GO:0060278)
